Organism: Caenorhabditis elegans
Source: Alliance of Genome Resources curated wild-type expression

Genes expressed here (1):
- unc-17 (Vesicular acetylcholine transporter unc-17): (Nematoda Life Stage, in situ reporter) PMID:26705699

Structure: PGA
Neuron class of one male-specific interneuron, cell body in preanal ganglion.
Identifier: WBbt:0004367
Parent terms: is a interneuron; is a preanal ganglion neuron; is a male-specific anatomical entity
